U2AF2 (Homo sapiens): relations recorded in curated interaction databases (part 2 of 2)

U2AF2 interacts with RBMY1J (IntAct/BioGRID) [PMID 32296183]; RC3H1 (BioGRID) [PMID 30209976]; RC3H2 (BioGRID) [PMID 30209976]; RCC2 (BioGRID) [PMID 24981860]; RCHY1 (BioGRID) [PMID 34091597]; RECQL4 (BioGRID) [PMID 29229926]; RHOA (BioGRID) [PMID 26641092]; RICTOR (BioGRID) [PMID 35973513]; RNF113A (BioGRID) [PMID 35819319]; RNF2 (BioGRID) [PMID 24457600]; RNF43 (BioGRID) [PMID 35676246]; RNH1 (BioGRID) [PMID 35831314]; RNPS1 (IntAct/BioGRID) [PMID 17353931, 26344197, 26641092, 28514442, 33961781]; RO60 (BioGRID) [PMID 35271311, 35831314]; RPF2 (IntAct/BioGRID) [PMID 28514442]; RPL10A (IntAct/BioGRID) [PMID 28514442]; RPL15 (BioGRID) [PMID 22939629]; RPL18 (BioGRID) [PMID 22939629]; RPL18A (BioGRID) [PMID 22939629]; RPL37A (BioGRID) [PMID 22939629]; RPL6 (BioGRID) [PMID 22939629]; RPN1 (BioGRID) [PMID 26641092]; RPS24 (BioGRID) [PMID 22939629]; RPS3A (IntAct/BioGRID) [PMID 28514442]; RRP7A (BioGRID) [PMID 22939629].
U2AF2 interacts with RRS1 (IntAct/BioGRID) [PMID 22939629, 28514442, 33961781]; RUSF1 (BioGRID) [PMID 33961781]; RUVBL1 (BioGRID) [PMID 26641092, 35831314]; RUVBL2 (BioGRID) [PMID 35831314]; S100A6 (BioGRID) [PMID 26641092]; S100A9 (BioGRID) [PMID 22939629]; SAFB (BioGRID) [PMID 22939629]; SAMHD1 (BioGRID) [PMID 26641092]; SAP18 (BioGRID) [PMID 22939629, 26641092]; SAP30BP (IntAct/BioGRID) [PMID 22365833]; SARNP (IntAct/BioGRID) [PMID 18559666, 26641092]; SART1 (BioGRID) [PMID 22939629, 35271311]; SCAF1 (IntAct/BioGRID) [PMID 28514442, 33961781]; SCAF11 (IntAct/BioGRID/HPRD) [PMID 9447963, 21988832, 28514442, 33961781, 35271311]; SEPTIN2 (BioGRID) [PMID 22939629]; SEPTIN7 (BioGRID) [PMID 22939629]; SEPTIN9 (BioGRID) [PMID 26641092]; SERBP1 (BioGRID) [PMID 26641092]; SF1 (BIND/IntAct/DIP/BioGRID/HPRD) [PMID 9150140, 9512519, 12718882, 16189514, 22365833, 23273425 and 5 more]; SF3A1 (BioGRID) [PMID 26641092, 35831314]; SF3A2 (IntAct/BioGRID/HPRD) [PMID 9016565, 12234937, 17332742, 35831314]; SF3A3 (BioGRID) [PMID 35831314]; SF3B1 (BIND/IntAct/BioGRID) [PMID 9671485, 22939629, 26641092, 27720643, 28514442, 35831314]; SF3B2 (IntAct/BioGRID) [PMID 26641092, 27720643, 28514442, 33961781, 35831314]; SF3B3 (BioGRID) [PMID 22939629, 26641092, 27720643, 35271311, 35831314].
U2AF2 interacts with SF3B4 (BioGRID) [PMID 27720643, 35831314]; SF3B5 (BioGRID) [PMID 27720643, 35831314]; SF3B6 (BioGRID) [PMID 22939629, 27720643, 35831314]; SFPQ (BioGRID/HPRD) [PMID 11060040, 12403470, 21566083, 22939629, 26641092]; SGTA (BioGRID) [PMID 35543156]; SH3RF2 (BioGRID) [PMID 24130170]; SHMT2 (BioGRID) [PMID 24981860, 26641092]; SIRT7 (BioGRID) [PMID 22586326]; SLC25A5 (BioGRID) [PMID 26641092]; SLC3A2 (BioGRID) [PMID 26641092]; SLIRP (BioGRID) [PMID 22939629]; SLU7 (BioGRID) [PMID 35831314]; SMAD2 (IntAct/BioGRID) [PMID 18729074]; SMAD3 (IntAct/BioGRID) [PMID 18729074]; SMAD5 (BIND/IntAct/BioGRID/HPRD) [PMID 15231748]; SMARCA5 (BioGRID) [PMID 35831314]; SMARCAD1 (BioGRID) [PMID 21549307]; SMC2 (BioGRID/HPRD) [PMID 11060040, 35831314]; SMG7 (BioGRID) [PMID 29395067]; SMNDC1 (BioGRID) [PMID 35831314]; SNAI1 (BioGRID) [PMID 29331416]; SND1 (BioGRID) [PMID 26641092]; SNRNP200 (BioGRID/HPRD) [PMID 12403470, 22939629, 26641092, 35831314]; SNRNP40 (BioGRID) [PMID 35271311]; SNRNP70 (BioGRID/HPRD) [PMID 9016565, 12456665, 22939629, 26641092, 29802200, 35831314].
U2AF2 interacts with SNRPA (IntAct/BioGRID) [PMID 21516116, 22365833, 25416956, 32296183, 35831314]; SNRPA1 (BioGRID) [PMID 22939629, 26641092, 35831314]; SNRPB (BioGRID/HPRD) [PMID 12403470, 35831314]; SNRPB2 (BioGRID/HPRD) [PMID 9016565, 35831314]; SNRPD1 (BioGRID) [PMID 22939629, 26641092, 35831314]; SNRPD2 (BioGRID) [PMID 35831314]; SNRPD3 (BioGRID) [PMID 35831314]; SNRPE (BioGRID) [PMID 35831314]; SNRPN (HPRD) [PMID 12456665]; SNW1 (IntAct/BioGRID) [PMID 20467437, 21460037, 26641092, 35831314]; SON (BioGRID) [PMID 26641092]; SPAG9 (BioGRID) [PMID 35831314]; SPTAN1 (BioGRID) [PMID 26641092]; SREK1 (HPRD) [PMID 12403470]; SRPK1 (IntAct/BioGRID/HPRD) [PMID 9472028, 23602568, 28514442, 32707033, 33961781]; SRPK2 (IntAct/BioGRID/HPRD) [PMID 9472028, 16189514, 23602568, 28514442, 32296183, 32707033 and 1 more]; SRPK3 (IntAct/BioGRID) [PMID 32707033]; SRRM1 (BioGRID) [PMID 26641092]; SRRM2 (BioGRID) [PMID 26641092, 33961781]; SRSF1 (IntAct/DIP/BioGRID/HPRD) [PMID 9582097, 16189514, 22939629, 26641092, 28514442, 33961781 and 1 more]; SRSF10 (IntAct/BioGRID) [PMID 26641092, 28514442, 33961781]; SRSF11 (BioGRID/HPRD) [PMID 8816452]; SRSF12 (IntAct/BioGRID) [PMID 28514442, 33961781]; SRSF2 (BioGRID) [PMID 22939629, 26641092]; SRSF3 (IntAct/BioGRID) [PMID 22939629, 26641092, 32296183].
U2AF2 interacts with SRSF4 (BioGRID) [PMID 26641092]; SRSF5 (BioGRID) [PMID 22939629]; SRSF6 (BioGRID) [PMID 26641092]; SRSF7 (BioGRID) [PMID 22939629, 26641092]; SRSF8 (BioGRID) [PMID 33961781]; SRSF9 (BioGRID) [PMID 22939629, 26641092]; SSB (BioGRID) [PMID 35271311]; ST13 (BioGRID) [PMID 26641092]; STAC3 (IntAct/BioGRID) [PMID 32296183]; STAT1 (BioGRID) [PMID 26641092]; STAU1 (BioGRID) [PMID 30948266, 36232890]; STIP1 (BioGRID) [PMID 26641092]; STRAP (BioGRID) [PMID 35831314]; SUGP1 (IntAct/BioGRID) [PMID 21988832, 22365833]; SUMO2 (BioGRID) [PMID 32786267]; SUZ12 (BioGRID) [PMID 24457600]; SYDE2 (IntAct/BioGRID) [PMID 32203420]; SYNCRIP (BioGRID) [PMID 22939629, 26641092]; TAF15 (BioGRID) [PMID 29884807]; TAGLN2 (BioGRID) [PMID 26641092]; TALDO1 (BioGRID) [PMID 26641092]; TARDBP (BioGRID) [PMID 22939629]; TBP (DIP) [PMID 20562857]; TCEA1 (IntAct/DIP) [PMID 20562857]; TCERG1 (BioGRID) [PMID 15456888, 16055720].
U2AF2 interacts with TCF23 (IntAct/BioGRID) [PMID 32296183]; TERF1 (BioGRID) [PMID 24389012]; TERF2 (BioGRID) [PMID 20811636]; TEX10 (IntAct) [PMID 21326211]; TFIP11 (BioGRID) [PMID 35831314]; TGM2 (BioGRID) [PMID 35831314]; THAP1 (IntAct/BioGRID/HPRD) [PMID 16189514, 25416956]; THOC6 (BioGRID) [PMID 22939629]; THRAP3 (IntAct/BioGRID) [PMID 26641092, 28514442]; TJP1 (BioGRID/HPRD) [PMID 11060040, 35831314]; TKT (BioGRID) [PMID 26641092]; TLE5 (IntAct/BioGRID) [PMID 25416956, 32296183]; TLN1 (BioGRID) [PMID 26641092]; TMPO (BioGRID) [PMID 26641092]; TOP1 (BioGRID) [PMID 12549820]; TP53BP1 (BioGRID) [PMID 35831314]; TPI1 (BioGRID) [PMID 26641092]; TPM3 (BioGRID) [PMID 35831314]; TPR (BioGRID) [PMID 22939629]; TRA2A (IntAct/BioGRID) [PMID 26641092, 28514442, 33961781]; TRA2B (IntAct/BioGRID) [PMID 26641092, 28514442, 33961781, 35271311, 35831314]; TRIM28 (BioGRID) [PMID 26641092, 29955894]; TRIM3 (BioGRID) [PMID 30542119]; TRIM31 (BioGRID) [PMID 34650049]; TRIM37 (BioGRID) [PMID 33194618].
U2AF2 interacts with TRIM67 (BioGRID) [PMID 36215168]; TSR1 (BioGRID) [PMID 35831314]; TUBA1B (BioGRID) [PMID 35831314]; TUBB (BioGRID) [PMID 22939629, 35831314]; TUBB4B (BioGRID) [PMID 35831314]; TUFM (BioGRID) [PMID 26641092]; U2AF1 (BIND/IntAct/DIP/BioGRID/HPRD) [PMID 1388271, 8647433, 9016565, 9528748, 11060040, 11551507 and 14 more]; U2SURP (IntAct/BioGRID) [PMID 24981860, 28514442, 33961781, 35831314]; UBA1 (BioGRID) [PMID 26641092]; UBE2A (BioGRID) [PMID 28031328]; UBE2O (BioGRID) [PMID 36273042]; UBL5 (BioGRID) [PMID 35271311]; UBR5 (BioGRID) [PMID 31365120]; UCHL5 (BioGRID) [PMID 35831314]; UFL1 (BioGRID) [PMID 32807901]; ULK3 (IntAct/BioGRID) [PMID 32707033]; UPF1 (BioGRID) [PMID 26641092]; USP14 (BioGRID) [PMID 30425250]; USP15 (BioGRID) [PMID 35831314]; USP7 (BioGRID) [PMID 36243803]; VANGL1 (BioGRID) [PMID 33961781]; VAT1 (BioGRID) [PMID 35831314]; VCAM1 (IntAct) [PMID 22623428]; VCL (BIND) [PMID 15163412]; VCP (BioGRID) [PMID 26641092].
U2AF2 interacts with VDAC1 (BioGRID) [PMID 26641092]; VDAC2 (BioGRID) [PMID 22939629]; VIRMA (BioGRID) [PMID 26641092, 29507755]; WARS1 (BioGRID) [PMID 26641092]; WDR1 (BioGRID) [PMID 26641092]; WDR18 (IntAct) [PMID 21326211]; WDR5 (BioGRID) [PMID 33022573, 35831314]; WNK1 (HPRD) [PMID 17289029]; WT1 (BioGRID/HPRD) [PMID 9784496]; WWP2 (BioGRID) [PMID 31048545]; XAB2 (HPRD) [PMID 17289029]; XRCC6 (BioGRID) [PMID 26641092, 30585729]; YAF2 (BioGRID) [PMID 27684187]; YBX1 (BioGRID) [PMID 26641092]; YBX3 (BioGRID) [PMID 35831314]; YWHAE (BioGRID) [PMID 23472066, 26641092]; YWHAZ (BioGRID) [PMID 26641092]; ZC3H13 (BioGRID) [PMID 26641092]; ZC3H18 (IntAct/BioGRID) [PMID 28514442, 29298432, 33961781]; ZCCHC3 (IntAct/BioGRID) [PMID 28514442, 33961781]; ZCCHC8 (BioGRID) [PMID 22939629]; ZNF107 (IntAct/BioGRID) [PMID 32296183]; ZNF526 (IntAct/BioGRID) [PMID 32296183]; ZNF57 (IntAct/BioGRID) [PMID 32296183]; ZNF71 (IntAct/BioGRID) [PMID 32296183].
U2AF2 interacts with ZNF835 (IntAct/BioGRID) [PMID 32296183]; ZRANB1 (BioGRID) [PMID 35944360]; ZRANB2 (IntAct/BioGRID) [PMID 28514442, 33961781]; ZRSR2 (HPRD) [PMID 9237760]; ZRSR2P1 (IntAct/BioGRID) [PMID 32296183]; ZYX (BioGRID) [PMID 26641092]; ZZZ3 (BioGRID) [PMID 35271311].
U2AF2 is in a complex with ACIN1 (CORUM) [PMID 12226669]; ACTA2 (CORUM) [PMID 12777385]; ACTG2 (CORUM) [PMID 12777385]; ALYREF (CORUM) [PMID 12226669]; AQR (CORUM) [PMID 12226669]; BCAS2 (CORUM) [PMID 12226669]; BRIX1 (CORUM) [PMID 12777385]; BUD13 (CORUM) [PMID 12226669]; BUD31 (CORUM) [PMID 12226669]; CACTIN (CORUM) [PMID 12226669]; CAPRIN1 (CORUM) [PMID 11060040]; CD2BP2 (CORUM) [PMID 12226669]; CDC40 (CORUM) [PMID 12226669]; CDC5L (CORUM) [PMID 12226669]; CDK12 (CORUM) [PMID 12226669]; CFAP20 (CORUM) [PMID 12226669]; CHERP (CORUM) [PMID 12234937]; CIRBP (CORUM) [PMID 12226669]; CLP1 (CORUM) [PMID 11060040]; CPSF3 (CORUM) [PMID 11060040]; CPSF6 (CORUM) [PMID 11060040, 12226669]; CPSF7 (CORUM) [PMID 11060040]; CRNKL1 (CORUM) [PMID 12226669]; CTNNBL1 (CORUM) [PMID 12226669]; CWC15 (CORUM) [PMID 12226669].
U2AF2 is in a complex with CWC22 (CORUM) [PMID 12226669]; DDX17 (CORUM) [PMID 12226669]; DDX21 (CORUM) [PMID 12777385]; DDX23 (CORUM) [PMID 12226669]; DDX39B (CORUM) [PMID 12226669]; DDX3X (CORUM) [PMID 12226669]; DDX41 (CORUM) [PMID 12226669]; DDX46 (CORUM) [PMID 12226669, 12234937]; DDX5 (CORUM) [PMID 12226669]; DHX15 (CORUM) [PMID 12226669, 12234937]; DHX16 (CORUM) [PMID 11060040, 12226669]; DHX38 (CORUM) [PMID 12226669]; DHX8 (CORUM) [PMID 12226669]; DHX9 (CORUM) [PMID 12226669, 12777385]; DNAJC8 (CORUM) [PMID 12226669, 12234937]; EBNA1BP2 (CORUM) [PMID 12777385]; EEF1A1 (CORUM) [PMID 12777385]; EEF2 (CORUM) [PMID 12777385]; EFTUD2 (CORUM) [PMID 12226669]; EIF4A3 (CORUM) [PMID 12226669]; ERCC3 (CORUM) [PMID 11060040]; ESS2 (CORUM) [PMID 12226669]; FBL (CORUM) [PMID 12777385]; GNL3 (CORUM) [PMID 12777385]; GTF2H4 (CORUM) [PMID 11060040].
U2AF2 is in a complex with H1-10 (CORUM) [PMID 12777385]; H1-3 (CORUM) [PMID 12777385]; H2BC14 (CORUM) [PMID 12777385]; HMG20B (CORUM) [PMID 12234937]; HNRNPA1 (CORUM) [PMID 12777385]; HNRNPM (CORUM) [PMID 12777385]; HNRNPU (CORUM) [PMID 12777385]; HSPD1 (CORUM) [PMID 12234937]; HTATSF1 (CORUM) [PMID 12226669]; IGF2BP1 (CORUM) [PMID 12777385]; IGF2BP3 (CORUM) [PMID 12226669]; IK (CORUM) [PMID 12226669]; ILF2 (CORUM) [PMID 12777385]; ILF3 (CORUM) [PMID 12777385]; ISY1 (CORUM) [PMID 12226669]; LSM2 (CORUM) [PMID 12226669]; LSM3 (CORUM) [PMID 12226669]; LSM4 (CORUM) [PMID 12226669]; LSM6 (CORUM) [PMID 12226669]; LSM7 (CORUM) [PMID 12226669]; LUC7L2 (CORUM) [PMID 12777385]; LUC7L3 (CORUM) [PMID 12226669]; LYAR (CORUM) [PMID 12777385]; MAGOH (CORUM) [PMID 12226669]; MFAP1 (CORUM) [PMID 12226669].
U2AF2 is in a complex with MOV10 (CORUM) [PMID 12226669]; MRE11 (CORUM) [PMID 11060040]; MTREX (CORUM) [PMID 12226669]; MYBBP1A (CORUM) [PMID 12777385]; NAP1L1 (CORUM) [PMID 12777385]; NCBP1 (CORUM) [PMID 12226669]; NCBP2 (CORUM) [PMID 12226669]; NCL (CORUM) [PMID 12777385]; NOLC1 (CORUM) [PMID 12777385]; NOP56 (CORUM) [PMID 12777385]; NOP58 (CORUM) [PMID 12777385]; NPM1 (CORUM) [PMID 12777385]; NUDT21 (CORUM) [PMID 11060040, 12226669]; PABPC1 (CORUM) [PMID 12226669]; PAXBP1 (CORUM) [PMID 12226669]; PCF11 (CORUM) [PMID 11060040]; PHF5A (CORUM) [PMID 12234937]; PLRG1 (CORUM) [PMID 12226669]; PPIE (CORUM) [PMID 12226669]; PPIH (CORUM) [PMID 12226669]; PPIL1 (CORUM) [PMID 12226669]; PPIL2 (CORUM) [PMID 12226669]; PPIL3 (CORUM) [PMID 12226669]; PPM1G (CORUM) [PMID 12226669]; PPWD1 (CORUM) [PMID 12226669].
U2AF2 is in a complex with PRP4K (CORUM) [PMID 12226669]; PRPF18 (CORUM) [PMID 12226669]; PRPF19 (CORUM) [PMID 12226669]; PRPF3 (CORUM) [PMID 12226669]; PRPF31 (CORUM) [PMID 12226669]; PRPF4 (CORUM) [PMID 12226669]; PRPF40A (CORUM) [PMID 12226669]; PRPF6 (CORUM) [PMID 12226669]; PRPF8 (CORUM) [PMID 12226669]; PTBP1 (CORUM) [PMID 11060040]; PUF60 (CORUM) [PMID 12226669, 12234937]; PWP1 (CORUM) [PMID 12777385]; RBM15 (CORUM) [PMID 12226669]; RBM17 (CORUM) [PMID 12226669, 12234937]; RBM22 (CORUM) [PMID 12226669]; RBM25 (CORUM) [PMID 12226669]; RBM28 (CORUM) [PMID 12777385]; RBM39 (CORUM) [PMID 12226669]; RBM8A (CORUM) [PMID 12226669]; RNPS1 (CORUM) [PMID 12226669]; RPL10 (CORUM) [PMID 12777385]; RPL10A (CORUM) [PMID 12777385]; RPL11 (CORUM) [PMID 12777385]; RPL12 (CORUM) [PMID 12777385]; RPL13 (CORUM) [PMID 12777385].
U2AF2 is in a complex with RPL13A (CORUM) [PMID 12777385]; RPL14 (CORUM) [PMID 12777385]; RPL15 (CORUM) [PMID 12777385]; RPL17 (CORUM) [PMID 12777385]; RPL18 (CORUM) [PMID 12777385]; RPL18A (CORUM) [PMID 12777385]; RPL19 (CORUM) [PMID 12777385]; RPL21 (CORUM) [PMID 12777385]; RPL22 (CORUM) [PMID 12777385]; RPL23 (CORUM) [PMID 12777385]; RPL23A (CORUM) [PMID 12777385]; RPL24 (CORUM) [PMID 12777385]; RPL26 (CORUM) [PMID 12777385]; RPL27 (CORUM) [PMID 12777385]; RPL27A (CORUM) [PMID 12777385]; RPL28 (CORUM) [PMID 12777385]; RPL29 (CORUM) [PMID 12777385]; RPL3 (CORUM) [PMID 12777385]; RPL30 (CORUM) [PMID 12777385]; RPL31 (CORUM) [PMID 12777385]; RPL32 (CORUM) [PMID 12777385]; RPL35 (CORUM) [PMID 12777385]; RPL35A (CORUM) [PMID 12777385]; RPL36 (CORUM) [PMID 12777385]; RPL36A (CORUM) [PMID 12777385].
U2AF2 is in a complex with RPL37A (CORUM) [PMID 12777385]; RPL39 (CORUM) [PMID 12777385]; RPL4 (CORUM) [PMID 12777385]; RPL5 (CORUM) [PMID 12777385]; RPL6 (CORUM) [PMID 12777385]; RPL7 (CORUM) [PMID 12777385]; RPL7A (CORUM) [PMID 12777385]; RPL8 (CORUM) [PMID 12777385]; RPL9 (CORUM) [PMID 12777385]; RPL9P7 (CORUM) [PMID 12777385]; RPL9P8 (CORUM) [PMID 12777385]; RPLP0 (CORUM) [PMID 12777385]; RPLP1 (CORUM) [PMID 12777385]; RPLP2 (CORUM) [PMID 12777385]; RPS11 (CORUM) [PMID 12777385]; RPS12 (CORUM) [PMID 12777385]; RPS13 (CORUM) [PMID 12777385]; RPS14 (CORUM) [PMID 12777385]; RPS15 (CORUM) [PMID 12777385]; RPS15A (CORUM) [PMID 12777385]; RPS16 (CORUM) [PMID 12777385]; RPS17 (CORUM) [PMID 12777385]; RPS18 (CORUM) [PMID 12777385]; RPS2 (CORUM) [PMID 12777385]; RPS23 (CORUM) [PMID 12777385].
U2AF2 is in a complex with RPS24 (CORUM) [PMID 12777385]; RPS29 (CORUM) [PMID 12777385]; RPS3A (CORUM) [PMID 12777385]; RPS6 (CORUM) [PMID 12777385]; RPS7 (CORUM) [PMID 12777385]; RPS8 (CORUM) [PMID 12777385]; RPS9 (CORUM) [PMID 12777385]; RSL1D1 (CORUM) [PMID 12777385]; SART1 (CORUM) [PMID 12226669]; SCYL2 (CORUM) [PMID 12777385]; SF1 (IntAct/CORUM) [PMID 12226669, 14681455, 17024186, 23273425]; SF3A1 (CORUM) [PMID 12226669, 12234937]; SF3A2 (CORUM) [PMID 12226669, 12234937]; SF3A3 (CORUM) [PMID 12226669, 12234937]; SF3B1 (CORUM) [PMID 12226669, 12234937]; SF3B2 (CORUM) [PMID 12226669, 12234937]; SF3B3 (CORUM) [PMID 12226669, 12234937]; SF3B4 (CORUM) [PMID 12226669, 12234937]; SF3B5 (CORUM) [PMID 12234937]; SF3B6 (CORUM) [PMID 12226669, 12234937]; SFPQ (CORUM) [PMID 11060040]; SLC25A5 (CORUM) [PMID 12777385]; SLU7 (CORUM) [PMID 12226669]; SMNDC1 (CORUM) [PMID 12226669, 12234937]; SMU1 (CORUM) [PMID 12226669].
U2AF2 is in a complex with SNRNP200 (CORUM) [PMID 12226669]; SNRNP27 (CORUM) [PMID 12226669]; SNRNP40 (CORUM) [PMID 12226669]; SNRNP70 (CORUM) [PMID 12226669]; SNRPA (CORUM) [PMID 12226669]; SNRPA1 (CORUM) [PMID 12226669, 12234937]; SNRPB (CORUM) [PMID 12226669, 12234937]; SNRPB2 (CORUM) [PMID 12226669, 12234937]; SNRPC (CORUM) [PMID 12226669]; SNRPD1 (CORUM) [PMID 12226669, 12234937]; SNRPD2 (CORUM) [PMID 12226669, 12234937]; SNRPD3 (CORUM) [PMID 12226669, 12234937]; SNRPE (CORUM) [PMID 12226669, 12234937]; SNRPF (CORUM) [PMID 12226669, 12234937]; SNRPG (CORUM) [PMID 12226669, 12234937]; SNU13 (CORUM) [PMID 12226669, 12777385]; SNW1 (CORUM) [PMID 12226669]; SPEN (CORUM) [PMID 12226669]; SRP14 (CORUM) [PMID 12777385]; SRPK1 (CORUM) [PMID 12777385]; SRRM1 (CORUM) [PMID 12226669]; SRRM2 (CORUM) [PMID 12226669]; SRRT (CORUM) [PMID 12226669]; SRSF1 (CORUM) [PMID 12226669, 12234937]; SRSF11 (CORUM) [PMID 12226669].
U2AF2 is in a complex with SRSF2 (CORUM) [PMID 12226669]; SRSF3 (CORUM) [PMID 12226669]; SRSF4 (CORUM) [PMID 12226669]; SRSF5 (CORUM) [PMID 12226669]; SRSF6 (CORUM) [PMID 12226669]; SRSF7 (CORUM) [PMID 12226669]; SRSF9 (CORUM) [PMID 12226669]; SYF2 (CORUM) [PMID 12226669]; TCERG1 (CORUM) [PMID 12226669]; TCOF1 (CORUM) [PMID 12777385]; TFIP11 (CORUM) [PMID 12226669]; THOC1 (CORUM) [PMID 12226669]; THOC2 (CORUM) [PMID 12226669]; THOC3 (CORUM) [PMID 12226669]; THOC5 (CORUM) [PMID 12226669]; THOC6 (CORUM) [PMID 12226669]; THOC7 (CORUM) [PMID 12226669]; TJP1 (CORUM) [PMID 11060040]; TOP1 (CORUM) [PMID 12777385]; TRA2B (CORUM) [PMID 12226669]; TRAP1 (CORUM) [PMID 12234937]; TRIR (CORUM) [PMID 12226669]; TUBA1A (CORUM) [PMID 12777385]; TUBB1 (CORUM) [PMID 12777385]; TUFM (CORUM) [PMID 12777385].
U2AF2 is in a complex with TXNL4A (CORUM) [PMID 12226669]; U2AF1 (IntAct/CORUM) [PMID 11060040, 12226669, 12234937, 12777385, 14681455]; U2SURP (CORUM) [PMID 12226669, 12234937]; USP39 (CORUM) [PMID 12226669]; VIRMA (CORUM) [PMID 12226669]; WBP11 (CORUM) [PMID 12226669]; WTAP (CORUM) [PMID 12226669]; XAB2 (CORUM) [PMID 12226669]; YBX1 (CORUM) [PMID 12777385]; ZNF207 (CORUM) [PMID 12226669].